Organism: Mus musculus
Source: miEAA, miRWalk GO mature

microRNAs (20):
- mmu-miR-301b-3p
- mmu-miR-205-5p
- mmu-miR-486a-5p
- mmu-miR-124-3p
- mmu-miR-217-5p
- mmu-miR-541-5p
- mmu-miR-122-5p
- mmu-miR-7b-5p
- mmu-miR-17-5p
- mmu-miR-19b-3p
- mmu-miR-425-5p
- mmu-miR-21a-5p
- mmu-miR-18a-5p
- mmu-miR-20a-5p
- mmu-miR-15a-5p
- mmu-let-7b-5p
- mmu-miR-214-3p
- mmu-miR-297a-5p
- mmu-miR-340-5p
- mmu-miR-216a-5p

microRNA set: GO0043542 endothelial cell migration
